Organism: Homo sapiens
Source: Enrichr library Rare Diseases GeneRIF Gene Lists
Set type: genes associated with a disease
Resource: https://www.ncbi.nlm.nih.gov/gene/about-generif

Genes (10):
CASP3, EPAS1, LYVE1, SST, SSTR1, SSTR2, SSTR3, SSTR4, SSTR5, UCHL1

Gene set: Somatostatinoma
